Organism: Mus musculus
Source: MSigDB 2026.2.Mm, GO biological process

Members (10):
- Apoh (apolipoprotein H)
- F11 (coagulation factor XI)
- F8 (coagulation factor VIII)
- F9 (coagulation factor IX)
- Flna (filamin, alpha)
- Gp1ba (glycoprotein 1b, alpha polypeptide)
- Gp1bb (glycoprotein Ib, beta polypeptide)
- Gp5 (glycoprotein 5 platelet)
- Gp9 (glycoprotein 9 platelet)
- Klkb1 (kallikrein B, plasma 1)

Set: GOBP_BLOOD_COAGULATION_INTRINSIC_PATHWAY
blood coagulation, intrinsic pathway
Exact source: GO:0007597
